Gene list: aminotransferase
Organism: Homo sapiens
Source: Harmonizome dataset GeneRIF Biological Term Annotations
Set type: biological term
Association: gene-biological term associations from literature-supported statements describing functions of genes
Measurement: association by literature curation

Genes (34):
- AADAT (aminoadipate aminotransferase)
- ADRB3 (adrenoceptor beta 3)
- AFP (alpha fetoprotein)
- AGXT (alanine--glyoxylate aminotransferase)
- ALDH2 (aldehyde dehydrogenase 2 family member)
- ALPP (alkaline phosphatase, placental)
- B3GALNT1 (beta-1,3-N-acetylgalactosaminyltransferase 1 (Globoside blood group))
- CD81 (CD81 molecule)
- FTH1 (ferritin heavy chain 1)
- FTL (ferritin light chain)
- GGT1 (gamma-glutamyltransferase 1)
- GOT1 (glutamic-oxaloacetic transaminase 1)
- GPT (glutamic--pyruvic transaminase)
- HLA-DQA1 (major histocompatibility complex, class II, DQ alpha 1)
- HLA-DQB1 (major histocompatibility complex, class II, DQ beta 1)
- HLA-DRB1 (major histocompatibility complex, class II, DR beta 1)
- HSD11B1 (hydroxysteroid 11-beta dehydrogenase 1)
- IFNAR1 (interferon alpha and beta receptor subunit 1)
- IFNG (interferon gamma)
- IFNGR1 (interferon gamma receptor 1)
- IL10 (interleukin 10)
- IL1A (interleukin 1 alpha)
- IRF1 (interferon regulatory factor 1)
- NOTCH1 (notch receptor 1)
- OAT (ornithine aminotransferase)
- PEX5 (peroxisomal biogenesis factor 5)
- PNPLA3 (patatin like domain 3, 1-acylglycerol-3-phosphate O-acyltransferase)
- PSAT1 (phosphoserine aminotransferase 1)
- RBP4 (retinol binding protein 4)
- SOD2 (superoxide dismutase 2)
- SP1 (Sp1 transcription factor)
- SULT2A1 (sulfotransferase family 2A member 1)
- TSTD1 (thiosulfate sulfurtransferase like domain containing 1)
- UGT1A1 (UDP glucuronosyltransferase family 1 member A1)
